Organism: Mus musculus
Source: Alliance of Genome Resources disease annotations
Evidence codes: IEA electronic annotation; TAS traceable author statement

Associated genes (1):
- Twnk (twinkle mtDNA helicase): implicated via orthology, IEA based on TWNK (Hsa) | implicated, TAS (Twnk<tm1.1Suom>) PMID:26924217

Disease: mitochondrial DNA depletion syndrome 7
A mitochondrial DNA depletion syndrome that is characterized by progressive ataxia, hypotonia, hyporeflexia, athetosis and sensory impairment and has material basis in autosomal recessive homozygous or compound heterozygous mutation in the C10ORF2 gene, which encodes the twinkle and twinky proteins, on chromosome 10q24.
Identifier: DOID:0080126
Synonyms: infantile onset spinocerebellar ataxia; IOSCA; mitochondrial DNA depletion syndrome 7 (hepatocerebral type); MITOCHONDRIAL HEPATOPATHY; MTDPS7; OHAHA syndrome
Parent terms: is a autosomal recessive cerebellar ataxia; is a Mitochondrial DNA Depletion Syndrome, Hepatocerebral Form, Autosomal Recessive
